# CTCF BONEMARROWMACROPHAGE MM9

Organism: Mus musculus (genes given as human orthologs)
Source: ChEA3, ENCODE ChIP-seq library
Content: genes bound by the factor in one ENCODE ChIP-seq experiment

Putative targets (1716):
MADCAM1, EPHX3, NECAP2, H4C14, WDR90, F11R, GLRA1, SMPD4, IGFBP7, FGF2, CYP27A1, LY6K, RSF1, TTC19, POFUT3, PPM1G, MAPK9, SLC9A8, ROCK1, IPO9, LPAR3, COL4A5, HCN1, RUSC2, SNX17,
TAL2, CYB561A3, RINT1, TAMM41, GNA14, CDKN2B, ARHGAP20, MRPS2, GAS2L1, STOML1, SORCS2, SLC25A45, PTCD1, CIB2, MPZ, PLXNB3, IL15, KCTD19, MED18, IRS1, VPS18, MAN2B2, KDM3B, PRKAB1, CERCAM,
RPL29, RPL11, CLU, MAP3K5, MAPK11, ATMIN, FADS1, LRRC17, MTNR1A, RNF14, KLK8, SPEF2, CIZ1, WDR41, DNAJB9, RBM45, ATXN7L1, FNDC3B, MRPL4, CRIP1, VTI1A, POLE3, ECM1, FAM133B, NAPRT,
SPN, IGF2BP3, STK4, TPD52L1, SPART, TRAM1, PTP4A2, NOB1, NRIP3, RGL3, PLAGL2, SLC37A1, RNF135, LDAF1, INPP5J, NKIRAS2, ADARB2, SMARCD1, FITM2, GIGYF1, CNNM3, MLST8, SLC36A3, LAYN, APPL1,
STK35, FXYD7, PMPCB, MEFV, PTPN5, PPP1CA, HNRNPDL, PLXNA1, B3GNT3, NFATC2, KDELR3, ENTREP3, SLITRK5, AP1AR, NEFH, RGS9, SCARA5, PCSK1, ARMC5, GLI2, DENND2D, ZNF638, NFATC4, GSTM1, MAPK14,
MIR132, NOL11, CCT6B, RFFL, SGK2, CNEP1R1, AHRR, RHOT1, CELSR2, TAGLN2, PTPRE, DHRS13, ELOVL1, COL6A2, ARHGEF10, DTL, GABARAPL1, FXR2, ITGAL, PCSK7, NIPSNAP2, ADAP1, IRAK2, S100A6, PEG13,
CREBBP, PPP1R7, SPHKAP, TBC1D13, TNFSF9, UCHL3, SLC39A14, GEMIN4, CDC42EP5, PSRC1, BOLA2, NKX2-4, ANTXR1, LIMS2, GSTT1, NUS1, MLLT11, HELLS, TOMM34, DNAJA4, BAK1, GOT2, MEIS3, INTS10, RRP15,
MCTP1, FRS2, WIF1, ARPC3, CAMTA2, CDC123, IRAK1, PAFAH2, LACC1, TMEM106C, NSMCE1, BSPRY, ILDR2, DNASE1L3, RASIP1, COL25A1, RAB2B, ITPR2, IQGAP2, DERA, OLFM2, LRIF1, ROR1, DPH3, SNX7,
SETD2, CERK, SNAI2, USP47, AURKAIP1, FOXA3, MEGF10, REXO1, B3GALNT1, CEBPA, EIF3D, JMJD7, CSGALNACT1, AIRE, LIPG, TOR2A, MAPK1IP1L, CCDC124, ATXN1L, NECAP1, SUPT7L, SYS1, MYO1H, NEK6, PLAA,
MAPT, NPC1, DDOST, LHX3, RNPS1, ITGB2, ADAMTSL5, RPS7, NCKAP5, SCAF11, ATP6V0D1, RPS20, TMEM175, BBS12, HYDIN, MGLL, SULF2, SPATA3, VPS4A, ERMP1, RAD51D, NOL9, CCNA1, FCHSD2, BCL7C,
TTYH1, PRRG4, MAP3K6, DENND6B, CACYBP, EHD2, CEP85L, TESK1, CHD9, SMTN, GTF2IRD1, FRG1, F3, DOC2A, ECT2L, NIFK, TTLL8, CHD1L, POLR3GL, WDR70, HOXB5, PHYHD1, HMG20B, HIC2, FRS3,
MSRB2, SLC12A2, CALHM2, SPOCK1, AIP, MTUS2, NNT, VPS53, CCDC122, KIF17, GPC2, MDP1, PADI2, ARPP19, PGGHG, HEBP2, CWF19L2, ALKBH2, EHD3, SLC25A22, JUP, TPR, SPINK2, RAB42, CSNK2A2,
STAT1, LRIG2, ATP7A, PLPP5, AHCYL1, DOCK3, SLC60A1, TMX2, MIR718, CORO2A, AKAP9, DENR, MED11, PTCRA, SPI1, XRCC5, WDR81, TFEB, ALG5, CFLAR, PDZRN3, CADPS2, NR1D1, RUNX2, SLC25A35,
MSH3, ALDH7A1, TMEM200A, PRSS48, SNX33, MAP3K7, AEBP2, KCTD18, GTF2H2, GRID2IP, N4BP2L2, MRM2, RIF1, PGAP6, TAP2, POMGNT1, SNF8, CUEDC2, PPIF, EEF1B2, PALS2, NUDT17, FAM222A, CD70, ZFP64,
ATCAY, PTGR3, PRMT3, MCPH1, LONP2, VTA1, EIF2S1, RIPOR1, EDAR, DIRAS2, AARS2, ASAP3, GFOD2, GPR35, DENND3, PIP5K1C, UPF3A, COPS4, SNRPE, TONSL, LRRN4CL, BCL2L1, PCNT, FOXB2, DIRAS1,
VPS36, TLR3, TCHP, PFN4, WIPI1, SLC7A7, STXBP4, RNF8, ESS2, TCF25, GLIPR2, TYRO3, TNS3, PCP4, NAA16, NADK, MTSS2, SFN, ZHX2, GGCT, IL23A, CELF1, KRTCAP2, CNP, OXR1,
TBC1D7, FRMD6, G6PC3, TMEM170A, NBN, ESCO1, FOS, SPIN1, DLEU2, FLYWCH2, SCAND1, FKBP9, INSC, EPHB3, CTSC, ESF1, TLR2, ADRM1, UBE2QL1, SLC35E2A, MND1, PPIH, KDELR1, FBXO47, WRN,
CCBE1, GGTA1P, SMARCC2, POP4, TMEM14A, SNORA61, ERICH2, JRK, MYCBPAP, SNHG7, MARK4, MIF4GD, NOL7, SNX22, COG2, R3HCC1, DEK, SLC39A8, PNISR, CD55, PRADC1, MMEL1, RTN1, NSUN5, CTSH,
PHRF1, CFAP43, FLNB, NRG2, SF3B2, ITGA11, NDUFS2, TMEM150A, MAPK3, TCTN1, FBXO42, ACSS2, B3GLCT, NME6, STAP2, RNF185, LRPAP1, SLX1B, DHFR, ANKRD6, TMEM143, TBC1D22B, SERPINC1, ZBTB8A, MAVS,
UCN, TNFRSF21, OSR1, SPINT2, PDCL3, DYNC1LI2, MED13, ALKBH6, PDS5B, ARPC1B, ERFE, TESMIN, CNKSR1, NDC1, SMIM11, PDLIM7, EBI3, TGM2, SEMA3F, COMMD8, TNFAIP3, TINF2, GINS4, TMOD4, LIMCH1,
TEX261, MIDN, PPM1F, PKNOX2, ELOB, CD40, PPA2, SPTY2D1, HOXC10, CDKN2A, PIGO, POU2F1, FAM124A, DIP2B, TNFSF14, VAMP4, LIPT1, MCAM, LTO1, PELI3, RASL11B, DPP8, LTC4S, SMAD7, SNAPIN,
TRMT10C, POP7, GPR160, ITGA9, RHOG, ZZZ3, PLCB3, SLC52A3, TRPC4AP, PCDHGA10, FDXACB1, GTF3C3, ACER2, VAMP5, DEF8, SLC22A23, ANKRD44, HRH1, CCDC142, SLC41A3, LGALSL, DENND10, LRRC4, IFT38, ARHGAP22,
SH3PXD2A, CBL, DPYSL3, DDX41, RCC2, PRPF18, SCAP, SLC9A1, OSM, RBFA, ADSL, LIN7C, EIF3G, GCN1, EXT2, SLC67A1, OTOP2, SNX11, FAM3C, SLC36A1, PMPCA, DNMBP, WDR54, SLC25A37, FAS,
THAP11, KIF12, PPFIBP2, THEM6, PRR14, EPDR1, POLR3E, ROM1, WDR38, POLR2H, PRPSAP1, NXPH3, NABP2, TSPAN17, LRRFIP1, RNF34, GORASP2, MIR762, MYB, MERTK, B3GNT2, SCN8A, RHOU, IGSF11, PEX7,
MRC2, TSPAN31, NGDN, TRPM5, POFUT1, GDNF, SOAT2, TGFB1, FLCN, AMZ2, THRA, CDK14, RABGGTA, RTN4R, TBC1D21, BNIP1, MUC5B, ERRFI1, UTP6, DGKZ, RNF214, SNAI1, APBB2, NDUFS1, CHN1,
RPL36, NKX6-1, TMEM242, ZPBP, TSLIG3B, FAF2, GET1, PSMC4, ATG13, LSM11, SORL1, ADPRHL1, MIPEP, RAPGEF1, LRRC59, AMACR, ITPR3, GHR, BRI3BP, CEP164, PLPP6, LRRC10, AP5B1, GSX2, LMO7,
BCL9L, NCEH1, SPAG1, CLEC2D, ST6GALNAC6, BARX2, SYNGR1, MARVELD3, ANAPC2, ATP6V1G2, BAG4, RPS23, SPG11, KIF5A, ADAMTS4, STAT5A, AZI2, S1PR1, DLL4, CALM2, RO60, ARFRP1, ELOVL7, MAP2, FBXL22,
RWDD3, SLC7A8, MAP7, TCAF2, NPEPL1, LRRC71, PRRC2C, NMBR, SLC25A34, RAB43, TRMU, PAIP2, FPGS, RAB29, HSD3B7, UBE2Q1, BTC, LPGAT1, PACSIN1, SLC35F1, TRAPPC5, TAB1, ABCD4, TAOK2, SDS,
RCC1, ART5, DDX20, RPS15, PBX1, ROGDI, CHGA, FLRT3, METTL5, CDKL2, PPP1R14A, SGCE, CRYZ, PIPOX, TOM1L1, RPS24, UBL5, CORO1A, DAGLA, ZBTB39, TBX4, TRMT61B, TMEM109, TCF19, VAC14,
CENPS, ZBTB41, MAP3K15, PPARD, FRY, CLK1, AFG2A, KATNBL1, PARL, LHX1, TRIB3, MSL3B, MEOX1, TSTD3P, RRP1, PAFAH1B3, MMP17, SLC16A9, GATD1, PPCDC, ARHGEF4, CD37, NSA2, ASS1, CGREF1,
MIX23, CDC42BPG, UBE2I, NUDT1, OCRL, BPNT1, SEMA4C, USB1, LRRC3, PCDHGA5, DAPK2, SLC35B2, PCDHGC5, SAP25, DNTTIP1, PPT2, C5AR1, TBC1D22A, CBS, SP6, ZNF512B, CTXN1, INSR, KLHDC3, FITM1,
LRG1, MAST1, ASPM, GALNT7, GYG1, RNASEH2C, FBXL9P, MIEN1, SNORD42B, DDX24, KIF1B, FZD4, RASGEF1C, AGFG1, CEP120, SRP9, RFLNB, SKAP1, CCDC177, RPF1, ATXN3, KCTD11, ZC3H7B, SELENOS, COX14,
STXBP5, DHRS4, COL27A1, OSGIN1, RUFY4, NFATC1, DUSP5, CDK20, CELF5, DOK1, MIR219A1, DMBX1, PRRC2B, RNF150, TNRC18, RETREG2, PSMC3IP, SLC25A24, PIEZO1, GCLM, HOXC5, RNF181, MAPRE2, GCFC2, SLC61A1,
SNRPD1, CENATAC, NFE2, RGL2, SLC71A1, MIR1199, LRFN4, ZBTB34, PINK1, RRAS, GIPC2, RNASEL, YTHDF2, ATF7IP, CSTF2T, KBTBD13, RBM48, INPP5E, NUDT8, DPP7, KPTN, PPM1H, ZGPAT, FBLN1, ZMAT3,
NECAB2, DNM1, POLR1F, ALDH16A1, SLC25A38, FANCE, SOX8, POLR2D, RFC2, USP27X, SDC1, SH3KBP1, RRP12, ADORA2A, MFHAS1, CLPTM1, GRAP, MSANTD1, PPM1A, SUFU, HCAR1, MRPL17, BECN1, NDUFAF3, SOCS1,
NOTUM, PMP22, CDIPT, SAT1, SLC13A5, GRPR, CTCF, LIMK2, MAPK12, CMTM8, TBC1D4, ITPKB, RSPO3, PXN, DBNL, VSIG10, SCO2, TMEM67, SH3BGRL2, NSFL1C, TMEFF2, LRRC75A, CPSF1, PDGFRL, SPAG6,
TBC1D10B, SUDS3, SNX19, UBAC1, COX11, BRK1, THUMPD2, PHF19, PPAN, PCDHB8, EID2B, RPS14, BBS1, ITGA8, STX3, RRP9, CSRP2, CHAF1B, PCBP2, MYL6, OTX1, PIK3R5, NT5C, PCDHGB7, RRAGA,
GPATCH4, CD300E, PCBP1, ITIH4, HOXC9, BIVM, NCKAP1, AP5S1, PTAFR, GCGR, MRPL38, ELOVL2, CDS2, RPL36A, NEMP2, RPS17, IGSF9B, NSMF, SH3GL1, MEX3A, SYNM, ATG10, LMOD2, DCDC2B, C1QL3,
GAK, TBX18, HJURP, DCAF6, FOXD2, ALDH5A1, NLE1, SSH3, NOP14, IFT52, AAMDC, FAM162A, TCTN3, SPRY2, POLD1, DDX46, GSTO2, CPNE2, ANKRD13D, AQP9, CRBN, SDAD1, TAFA3, JMJD1C, CTCFL,
RTCA, GYS1, GNL3L, NHP2, TCAM1P, FUZ, PTPN7, POLR2J, DPH7, MRPL39, MC5R, ANKRD39, CS, ARHGEF37, SNX1, SEC14L2, PTH1R, MC1R, PTHLH, SNX18, PWP2, ODAD2, MYO15A, TPPP3, GALNT4,
MRGBP, SAAL1, RAI1, RNASE4, STAG2, TCF15, TTLL13, SEPHS1, MED4, ICAM4, ABCC5, SHC2, NECTIN2, NRIP1, MAPKBP1, DGCR6, SLC9A4, NUP210, PLEKHO2, ANKRD33, PHC1, CX3CL1, TJP2, SRD5A3, CNTNAP1,
BBS10, FNDC8, BAMBI, HCST, POLR3A, NHLRC1, CPNE7, CREG2, HSP90AB1, TTC34, BDH2, WNT1, SCNN1G, SLC48A1, RBM17, RAB3IP, CORO1C, NKAIN1, CXCL3, FHIP2B, RAB12, LRWD1, SDR39U1, SCAF8, IFNGR2,
WRAP53, UST, DPH1, ANKRD46, NDUFC1, KIFC1, MNMIP1, WWOX, RBM39, KCNK13, SMARCA2, PEX1, SEBOX, PRR18, AUH, NXN, IRX1, CUEDC1, GRK5, ARFGAP2, RUFY2, PRPF40B, TMEM147, MAP4K1, XYLB,
RFC3, MUS81, CCDC126, TMEM134, TIRAP, DDHD2, YIPF6, COMTD1, PTPRVP, IL10RB, GDF7, FERMT3, SLC2A1, EXOSC8, DECR2, FTSJ3, APOO, PXT1, COL23A1, ST6GAL1, FBXW7, ZSWIM7, DVL1, NDUFS7, ADRA1B,
ARL15, SLC1A2, RBM19, TMEM44, AQR, KCNH4, ARL8B, NME1, GPR37L1, KCNG2, PRSS57, BARX1, CSF2, FAM3A, CLN5, PIGC, CAMK2D, MRPL23, BOLL, CALM1, P3H4, NDUFAB1, TBX10, APP, FOXD1,
INTS14, MRPL33, DUSP1, RCBTB1, CIAO3, P4HA1, FMNL3, FAM187B, OMA1, RPS6KA5, FOXQ1, SELENON, EP400, PTS, PPP1R37, NXPE3, PTPN13, SPATA22, NDUFAF1, SGPL1, DSTN, AP1S1, EIF3F, NDUFAF6, HIF1AN,
CDK17, SH3GLB2, SLC39A13, RARS1, SELENOM, VAX2, PSMD6, ZFC3H1, DET1, RIMS2, UGP2, TAFA4, CLPP, KIF20B, LDLRAP1, MMD2, CEP83, EPHA1, SMIM1, TREX1, CCNA2, PRDM14, GLRX3, ARL2, DUSP13B,
GFM2, TEFM, ICA1, NOC3L, RFX4, HVCN1, MMP14, SSNA1, TMEM138, OXNAD1, NR1I4, AMDHD1, LARGE1, UQCRC1, ABLIM3, CAMK1D, MIR148B, RNF144A, CCDC32, SMIM8, CLIC1, NR4A1, SPATA18, MYH11, DDX47,
BRD7, SSBP1, PTGER1, RPL27, GNPDA2, TMEM221, DNLZ, CENPB, ATP13A2, RAE1, GTPBP4, DHX8, RGL1, SDK1, TECPR1, MRM1, EOGT, DNMT3B, YDJC, CXADR, FAM171A2, EEIG2, MPND, CDK5, BSCL2,
PPFIA3, TRIP4, SIK3, ZKSCAN4, MIR449C, C1QA, NDUFAF5, PGF, KDM1A, SMIM12, BPTF, ALOX12, SECISBP2, RADIL, PLEC, TIPE2, DHX34, UBE3D, DEF6, CDK5RAP3, GPR156, PIK3C2B, ZC3H3, GTSF1L, FOXO1,
NCAPH2, ZMYND15, MRPL34, MEAF6, PHLDB1, RGS12, SEMA5B, ULK3, IKBKG, C1QBP, SH3GLB1, RIN1, DUSP23, CDC42SE1, INTS5, DTX4, ESYT1, HS1BP3, ITGB1, RND3, CLPB, SAT2, TRIM69, NPNT, PRDX1,
FN1, B4GALT6, ENTR1, MUL1, CAPN5, RTN4, ATP6V1D, CEP72, SLC7A4, MATN3, MYO1D, MIR187, SEC24B, PRR12, AMIGO3, MGAT5B, PDZD9, NEU1, UTP25, UBQLN4, EEF1AKMT2, SGSM1, COIL, APC, CASTOR2,
PPP2CB, FNTB, CAPN2, PM20D1, AGO1, SRF, PPP2R2A, IFIT2, CEBPB, NDUFB7, S1PR5, NDUFAF4, TMEM217, POLM, LRRC36, ADK, NFKBIA, WNT11, AVPR1A, RDH10, COMMD7, USP2, ECHDC1, SWAP70, RASAL1,
PDE4DIP, GRAMD2B, NEK3, CACNB1, ANG, GAA, FUCA1, CTNS, ZCCHC4, CDAN1, PGAM5, SBK2, MIR200B, MTHFD2L, TCF7, MAD2L2, HS3ST3A1, GNPTAB, DTWD2, PDRG1, AP4E1, NFKB2, NOVA1, RPRM, GCA,
SFTA2, NKD1, MYO1G, XTBD1, MOB3B, MTUS1, RPL18A, MED23, RTBDN, SAMD8, INA, TMEM82, KDM6B, ADCK5, CALB2, FAM228B, CRLS1, CCT7, OCIAD2, GPR3, TESC, PLEKHA3, SLC4A8, RBBP6, GLRX2,
PDE5A, CERT1, NEIL2, NPFF, AK2, CMTM3, SHOX2, FBXO36, ZC3H12B, PARP3, SH3BP5, SLC19A1, LRRC7, RIPPLY3, ITGA10, LRRN3, PPP1R9A, PRKAG3, FBXO34, CD9, RPL5, NKD2, TERT, BTF3, EML3,
P2RX2, API5, KCTD6, INTS7, INTS1, HNRNPD, MIR874, BICDL2, NOMO1, TRIAP1, CHEK2, PTPRU, VPS11, STAG1, RPL10A, PAPSS2, TBC1D9B, KCNH1, VPS45, HSCB, TBP, ASCL4, IKZF3, HNRNPUL1, RUVBL2,
AVL9, C1RL, ABHD14B, POLK, JPH4, KANSL1L, CD300C, KCNJ11, FAM78A, MGAT4B, THAP2, B4GALNT1, GRHPR, ZBTB45, SCMH1, PYROXD1, NR2C1, PCDHGC4, DDX11, HMCN1, IFIH1, WDR18, PRKCQ, TRIO, NCKIPSD,
GULP1, NXPH4, ADORA2B, NAE1, CUX1, LSM4, RAB32, IL17RC, LMTK2, ERF, SMIM13, INO80D, ATOX1, SPSB4, ANKRD35, CCDC83, SHLD2, DISP3, ST3GAL5, IRF9, NDRG4, SOD1, KLHL24, ELOVL4, ELF4,
RAB13, EPHB1, TTLL6, BCDIN3D, PEG10, AGER, CLDN1, GOSR1, KHNYN, PSMC6, BYSL, RASL11A, ADCY7, TENT5B, KLHL11, SCRN2, DGCR2, POP5, CD151, MELTF, ARHGAP24, DRC2, SLC7A1, TRNAU1AP, NUDT5,
TRRAP, TMEM208, KCNJ6, OVCA2, BCL2L13, EFHD1, SNORA44, NQO2, SDHC, GNAI1, BEND6, SACK1E, GSTP1, B9D1, MYRF, NCSTN, HASPIN, EIF4EBP1, POLE4, NCK2, TTC5, MED20, ITGA4, FSTL1, KXD1,
MAPK4, ACOT11, ARHGEF28, CIDEB, ADPRS, PHYH, ABHD5, CYB561D1, SMAP2, CYTH3, TIMM22, UCHL5, GMFG, CDC73, MON1A, TRIP12, TMEM63C, TMEM220, LARP1B, CSNK1G1, CBX2, TOX4, PHF5A, ADAMTSL4, TTC33,
TUBGCP6, SHC4, ATG16L1, ISG20L2, RBPJL, ATP1B3, CCDC110, BOD1L1, PRR7, SIK1, PLEKHM2, SLC35E4, SIK2, CDC5L, NDUFA6, NKX2-2-AS1, TRAPPC3, DIS3L2, PXYLP1, GRK4, SLC30A5, RPP21, PIGT, HOXA10, DCTPP1,
ITPA, RHOF, BTBD6, L3MBTL1, C2CD4C, TWSG1, MDM2, COL11A2, LIN54, APPL2, PCDHGA12, RSAD1, SERPINB9, EDARADD, PTPN9, LETMD1, KCNK5, PCDHGA9, STX1A, NHERF2, CHMP1A, BMPR2, HDAC10, CXCR4, ATAD2B,
PAK6, ABCA2, CTSO, HECTD1, ICOSLG, PLEKHG2, POLR2C, LMO1, GALR1, PCDHGB6, UTP3, ENDOV, NOP10, VPS37D, BTBD17, RHOC, CAMK2N2, COPA, NECTIN1, NLRX1, PMAIP1, STX18, DNTTIP2, PALM, ZCWPW1,
MB21D2, RBM15B, LTBR, BMS1, TOMM22, CORO2B, SPNS1, GRINA, MRPL12, SNRPD2, STAC, RNF215, CEP85, FAM171A1, ALPL, CCDC62, LIMD1, KMT5C, TUG1, TMEM232, OTUD3, TAF15, FOXJ2, SPATS1, EIF2B4,
TYW3, SPNS2, GATC, TULP2, GRAMD1B, NAV1, RUFY1, GFM1, SSH1, LYRM9, PCDHAC1, ARHGAP39, PXDC1, TSFM, SCAI, SLC4A1AP, LHFPL7, APLP1, CNNM4, RAPGEF3, TNFRSF11A, ING5, ATP5MC2, HOXB4, HDDC3,
RASD1, ATXN2L, ILF2, TNNI3, CNBD2, DDN, EGLN2, ERCC1, CACUL1, SLC24A1, POLR1D, STEAP1, DDX18, MRPS33, FBP1, CGN, TMEM191C, TTC27, ERLIN2, GNAI3, RASSF3, RBMS1, RERE, MTMR6, CPE,
DNAJC22, LRRC8C, PSTK, KCNIP2, GUCY2EP, HOMER3, NDUFV1, RSPH6A, NSMCE4A, LMF2, RPLP0, SLC25A26, TEKT5, PEAR1, PRSS41, PIGW
